Superior colliculus, motor related, intermediate gray layer, sublayer a
Mus musculus, Enrichr library Allen Brain Atlas

Set type: genes expressed above or below the brain average in a brain structure
Resource: http://www.brain-map.org/

Up-regulated or higher (301):
Abcb10, Abcc4, Adh4, Adra2b, Agxt2, Amhr2, Ankrd44, Anxa1, Anxa10, Aqp2, Arsj, Atf7ip2, Axin2, Bbs10, Bcl10, Bcl11b, Bdh2, Btn2a2, C11ORF88, C15ORF27, C17ORF89, C19ORF18, C19ORF45, C1ORF106, C1qb,
C2cd4c, C2ORF61, C9ORF40, C9ORF9, Carmil1, CCDC169-SOHLH2, Ccdc17, Ccl25, Ccr2, Cdh24, Cfh, Chrna3, Ciita, Clec4a2, Clp1, Clu, Cnmd, Cnot6, Col15a1, Col1a1, Cop1, Csf2ra, Csrp2, Cxcl5, CXORF23,
CXORF66, Cxxc1, Cyp7b1, Cysltr2, Ddo, Ddx41, Dgka, Dip2c, Dlst, Dnajc5g, Dpp4, Dpy19l2, Drd3, Drd5, Dsg4, Dsp, Dydc1, Efhc1, Elp1, Epha7, Esrrb, Fam151b, Fcgrt, Fcrl1, Ffar3,
Fxyd3, Fyco1, Fzd6, Gabrr1, Gabrr2, Gc, Gdf5, Gfap, Ghrh, Gjb6, Gjd3, Glis3, Gnat2, Gpc4, Gpr161, Gpr179, Gpr55, Gys2, Hephl1, Hpf1, Htr4, Icam1, Id1, Igbp1, Igfals,
Igfbp3, Il13ra2, Inhbe, Inmt, Invs, Irag1, Itga4, Kcnh8, Kif6, Klf2, Kremen2, Krt5, Krt81, Laptm5, Lct, Lgi4, Lman1l, Loxl2, Lpxn, Lrit1, Lrrc18, Lrrc69, Lrrtm4, Lypd3, Lyst,
Marchf1, Mcm6, Mettl15, Mfsd1, Mpl, Mrc1, Mrps11, Ms4a3, Mthfd1, Musk, Mustn1, Mycbp, Myl9, Myo15a, Myom1, Mzt1, Naglu, Nek8, Nell1, Neurod4, Nfkb2, Nlrc5, Nlrp9b, Nr0b1, Nr2e1,
Nrn1l, Nsun7, Ntsr2, Nubp2, Nudt13, Nxt2, Oplah, Oprd1, Or10c1, Or14j1, Id3, Or4n5, Or56a4, Or6n1, Or9a2, Osr2, Otx2, Ovch2, Pabir2, Papln, Pax3, Pcdhgb7, Pdcd1lg2, Pde3a, Pde6c,
Pds5a, Pef1, Pigh, Pigl, Pikfyve, Pkhd1, Pkib, Polg2, Ppara, Ppp3r2, Prdm5, Prox1, Prps1l1, Prss41, Prss45, Psd4, Pygl, Qrich2, Ramp1, Rasl10a, Rbp3, Rbpms, REG1B, Retsat, Rfwd3,
Rfx6, Rhbg, Rhcg, Riiad1, Rin3, Ripk4, Rnase11, Rnf111, Rnf141, Rpl27, Rras2, Rsad2, Rsbn1l, Rwdd3, Scrt2, Selenbp1, Serpini2, She, Sla2, Slc10a2, Slc15a4, Slc16a3, Slc17a4, Slc24a1, Slc25a29,
Slc25a41, Slc25a43, Slc26a1, Slc2a2, Slc5a12, Slc67a1, Slc6a12, Slc6a13, Slc6a18, Slc6a20b, Slc7a11, Slco4c1, Sox14, Sp1, Spag6, Spdef, Spink1, Spo11, Spopl, Spry4, Srek1, St18, Sys1, Taar5, Tanc1,
Tbc1d21, Tbc1d25, Tbx22, Tcf12, Tcf7l2, Tdo2, Tdrd5, Tex11, Tlcd2, Tmc7, Tmem200a, Tmem54, Tmprss3, Tmprss7, Tmtc4, Tnf, Tnfrsf14, Tph1, Trim55, Tst, Ttc29, Ttc4, Ttll10, Ttpa, Tyrp1,
Ubqln2, Ubqlnl, Ucp1, Ugt2a1, Unc13d, Unc45b, Ush2a, VN1R4, Vtn, Vwf, Wipi1, Wwtr1, Zbtb10, Zdhhc12, Zfp37, Zfp467, Zfp689, Zfpm2, Zkscan17, ZNF205, ZNF226, ZNF558, ZNF566, ZNF606, ZNF726,
ZNF778

Down-regulated or lower (300):
Gtf2h4, C19ORF47, Polr1d, Crp, Trim27, Qrich1, Fam98b, Fads3, Nipsnap3a, Fancg, Enox2, Haus8, Rgs11, Dnmbp, Ncstn, Lrriq1, Mettl6, Gcnt1, C1ORF85, Osgin1, Dcbld1, Ccdc182, Rnf222, Yap1, Negr1,
Paics, Cpne2, Dpf2, Os9, Cdo1, C21ORF59, Ppox, Arhgdia, Oma1, Tkfc, Krt23, Ppm1d, Slc5a1, Ldhd, Pdcl, Ube2g2, Fam162a, Fgd2, Bahcc1, Muc13, Prkci, Uap1, Fam124a, Sf3a1, Prelid3b,
Gnmt, Otol1, Cd320, Hspa14, Alpk2, Tm6sf1, Rbm14, Ttll12, Il2rb, Tbxas1, Galnt4, C17ORF70, Lrwd1, Cxcl16, Nlrp10, Tmem218, Cdca7, Trappc5, Cenph, Hmx3, Cask, Glce, Eif4a3, Fgl1, Mcrs1,
Fbrsl1, Mrps18b, Gask1a, Epm2a, Clptm1l, Tipin, Zfp503, Slc26a8, Pkp3, Gls, Nucb2, Slamf7, Hsd17b13, Pfkfb3, Zfp148, 2510039O18Rik, Spata20, Rps13, Scpep1, Macrod2, Panx1, Lig1, Adm, Vps72, Riox2,
Saa1, Tex261, Pnpla2, Akr1b1, Rps12, Pdzk1ip1, Mrps12, Rbm19, Plbd1, Dhrs1, Pctp, D2hgdh, Ybx2, Rnf115, Gfi1b, Col24a1, Gtf2h2, Cpsf3, Mid1, Snx8, Bcorl1, Fuca2, Dhcr7, Cdc34, Mep1a,
Uso1, Nxph4, Fam149b, Cd8b1, Ccdc83, Zdhhc4, Nle1, Cep350, Sh3bp5l, Mgat2, MS4A6A, Abcd4, Fbp2, Armc8, Myo10, Ar, Homer2, Cfap263, Lcp1, Bcat2, Tox3, Rad54l, Ensa, Lrrc8a, Cldn9,
Arid1a, Ube2a, Xrcc6, Grin3b, Rabl2, Spryd4, Nuak1, Pip, Tmem35a, Rcsd1, Vta1, Ube2f, Rexo2, Slc45a2, C10ORF11, Pcdh17, Med31, Il18bp, Pex5, Sytl5, Ankrd35, Hpgds, Arhgdig, Smtnl2, Tnfrsf8,
Ppp1r3g, Cfap68, Cd1d1, Akap6, Mrps23, Ipo13, Tcta, Ccr9, Ccl2, Lcmt1, C1ORF116, Aspdh, Larp1, Nfil3, Ssr4, Pafah2, Rab22a, Acot8, Crh, Ptgr2, Txn1, Arx, Ssh2, Bag2, Crybb1,
Cltb, Cnot1, Lck, Fdft1, Odf2l, Tbrg4, Kifc1, Timm50, Ap3s2, Myh4, Tle6, Mapre1, Snrnp27, Cant1, Srbd1, Cpap, Stn1, Fgf6, Rnaseh2c, Abhd2, Csnk2b, Hip1, Peli3, Syt4, Itgb1bp1,
Rnpepl1, Eif2b4, Poc1a, Kcnk13, Tusc2, Agrp, Hexd, Galnt11, Cnr2, Mgarp, Ppcs, Bace2, Usp16, Polr3c, Creb3l3, Snrnp25, Dnajc16, Lias, Ascc2, E2f3, Tmem240, C3ORF38, Pglyrp2, Uck2, Bid,
Abca8b, Jaml, C1ORF68, Rab3b, Bcl7c, Dnajb4, Nsun5, Igf2bp3, Igf1, Fbf1, L2hgdh, Ccdc70, Marco, Birc2, Gng11, Fbxo8, Acads, Olfml2b, Scn4a, Guca1b, Slc41a3, F2, Med4, Sema3a, Pcyt1b,
Abhd16a, Vat1, B3gnt8, Zfp750, Btn1a1, Evi2b, Top2b, Dnaja4, Slc35a4, Arf3, Otud4, Mrpl32, Psmd12, Wnt4, Map3k11, Napepld, Eloc, Rps6kl1, Dlx1, Col4a2, C16ORF92, Nmb, Ikzf3, Slco5a1, Chmp1a
